iModulon: GroEL-GroES Complex iModulon
Species: Mycobacterium tuberculosis H37Rv
Database: iModulonDB, dataset modulome
Function: Gene Ontology Term specific to the bacterial chaperonin complex
Category: Amino Acids
Overlap with the known regulon: precision 7%, recall 75%
Method: independent component analysis of an RNA expression compendium
Expression variance explained: 1.03%

Member genes:
- Rv0047c: hypothetical protein [Transcription]
- dnaK (Rv0350): chaperone protein DnaK [Post-translational modification, protein turnover,and chaperones]
- grpE (Rv0351): stress response protein GrpE [Post-translational modification, protein turnover,and chaperones]
- dnaJ1 (Rv0352): chaperone protein DnaJ [Post-translational modification, protein turnover,and chaperones]
- groEL2 (Rv0440): molecular chaperone GroEL [Post-translational modification, protein turnover,and chaperones]
- Rv0991c: hypothetical protein [Function unknown]
- groEL1 (Rv3417c): chaperonin GroEL [Post-translational modification, protein turnover,and chaperones]
- groES (Rv3418c): chaperonin GroES [Post-translational modification, protein turnover,and chaperones]
